MP:0003068 enlarged kidney
Mus musculus, Enrichr library MGI Mammalian Phenotype 2017

Set type: genes associated with a phenotype

Genes (49):
- Adamts1 (ADAM metallopeptidase with thrombospondin type 1 motif 1)
- Alms1 (ALMS1, centrosome and basal body associated)
- Amer1 (APC membrane recruitment 1)
- Aqp11 (aquaporin 11)
- Arl3 (ADP-ribosylation factor-like 3)
- Bcat2 (branched chain aminotransferase 2, mitochondrial)
- Bcl2 (B cell leukemia/lymphoma 2)
- Bicc1 (BicC family RNA binding protein 1)
- Bmp4 (bone morphogenetic protein 4)
- Bscl2 (BSCL2 lipid droplet biogenesis associated, seipin)
- Cys1 (cystin 1)
- Efna5 (ephrin A5)
- Erap1 (endoplasmic reticulum aminopeptidase 1)
- Fads2 (fatty acid desaturase 2)
- Fah (fumarylacetoacetate hydrolase)
- Faim2 (Fas apoptotic inhibitory molecule 2)
- Foxc1 (forkhead box C1)
- G6pc1 (glucose-6-phosphatase catalytic subunit 1)
- Gcdh (glutaryl-Coenzyme A dehydrogenase)
- Gdf10 (growth differentiation factor 10)
- Gpc3 (glypican 3)
- Hmx2 (H6 homeobox 2)
- Hsd11b2 (hydroxysteroid 11-beta dehydrogenase 2)
- Ift88 (intraflagellar transport 88)
- Igf2r (insulin-like growth factor 2 receptor)
- Lama5 (laminin, alpha 5)
- Lancl2 (LanC (bacterial lantibiotic synthetase component C)-like 2)
- Lep (leptin)
- Mks1 (MKS transition zone complex subunit 1)
- Nek8 (NIMA (never in mitosis gene a)-related expressed kinase 8)
- Notch3 (notch 3)
- Nphp3 (nephronophthisis 3 (adolescent))
- Nphs1 (nephrosis 1, nephrin)
- Pkhd1 (polycystic kidney and hepatic disease 1)
- Plg (plasminogen)
- Plxnb1 (plexin B1)
- Pkd1 (polycystin 1, transient receptor potential channel interacting)
- Pkd2 (polycystin 2, transient receptor potential cation channel)
- Ptcd2 (pentatricopeptide repeat domain 2)
- Tns1 (tensin 1)
- RNASET2
- Rrm2b (ribonucleotide reductase M2 B (TP53 inducible))
- Sdccag8 (serologically defined colon cancer antigen 8)
- Slc37a4 (solute carrier family 37 (glucose-6-phosphate transporter), member 4)
- Slc41a3 (solute carrier family 41, member 3)
- Sptb (spectrin beta, erythrocytic)
- Sptbn1 (spectrin beta, non-erythrocytic 1)
- Timp3 (tissue inhibitor of metalloproteinase 3)
- Wwtr1 (WW domain containing transcription regulator 1)
